Gene set: PMC7262600-mmc3.xlsx-DEG-RUNX1c Positive - Up-Regulated Genes
Species: Homo sapiens
Database: Enrichr library Rummagene signatures
Study: PMC7262600
Set type: gene sets mined from supplementary tables of open-access papers
Resource: https://rummagene.com/

Labelled up (578):
NES CSGALNACT1 PRF1 CMPK2 ABLIM1 TESPA1 LDLRAD3 BEX2 ARHGAP6 MYO1D ETV4 PDZK1IP1 LIF INO80C HBB IRAG1 TGFB1I1 PTGDR2 OLFM4 CLEC1B LRRN2 PLEK CDKN2D CD2 HYAL3
LTBP1 CMTM5 TEK PDE5A STRA6 LPAR5 IL33 CLU PRKAB1 GAD1 TSPAN9 DNAJC12 RAB27B RGS6 FHOD1 MGAT3 EPOR GFOD1 LRRC32 NDFIP2 LRP12 SERPINE2 ARAP3 FREM1 HPSE
GDF11 CAMK1 STXBP6 NMT2 SOX4 TMEM98 RAB33A CCR4 SLC2A14 SLAMF6 ABCB6 TTC7B TMEM45A ASAP2 SULT1A3 UGT2B17 ZBTB16 SLC24A3 FKBP10 TUBA8 TSPAN32 EPAS1 WT1 ADORA2A GSE1
GADD45A CYP11A1 MEIS3P2 LTC4S TSPAN18 SEPTIN5 PCYT1B SLC39A4 AFAP1 TOM1L1 SLC45A3 STON2 DNM3 CD9 HES6 PPBP SMYD3 PTK2 MAP1A PRKAR2B PSG8 AKR1C3 ALOX12 BCL2L1 RUFY1
MS4A3 GNAZ STAR IGFBP3 ARL4A MED12L LINGO1 FKBP1B KRT79 RILP UBASH3B RAB6B MEIS3P1 MRC2 PLCH1 OPN3 SLC35D3 CXCL6 MYL4 MYCT1 KCNK5 ARL15 STXBP5 SLC43A3 LCP2
SPTB SULT1A2 FERMT3 SLC6A9 MTURN APOBEC3B SCGN MPP1 TP53INP1 FGFR2 SEMA3F STON1-GTF2A1L PPIF EEIG1 PPFIBP1 EFHC2 DLC1 PRKCQ TREML1 PEAR1 MAP1B LRRC8B DNAAF3 MYZAP NCKAP1
PSG7 SULT1A1 CXCL3 CXCL2 YOD1 DNAJC6 SSX2IP PPP1R15A DLG5 LIPG PNCK ZNF185 ST3GAL4 RBM38 ITGA6 BAMBI SLC18A2 HEPH GFI1B PRTN3 LIN28A CHRNE FAXDC2 EFS EFNB2
CR1L PLEKHA4 NRIP3 SH2D2A TMEM40 UGT2B7 TLCD5 CKAP4 TBPL1 GP1BA EHD2 MEIS2 TMOD1 IL2RB TIMP3 ELOVL7 FOXN2 EXOC3L2 GNG8 PLA2G3 FRY TSC22D1 KLHDC8B LYVE1 MAGIX
MARCKSL1 CKB P2RY1 GDPD1 CEACAM5 SELENBP1 ADGRF5 ITGB1BP2 CCDC68 RASGRP3 SLC6A8 GYPB PRG2 ST8SIA6 CMAS FRRS1 KCNH2 HEMGN MRAP2 CMIP MPP7 KLF1 GABRE GYPE GATA1
OSBP2 ZFPM2 ITGA2B KIF21B TNIK UGT2B10 ESAM MYL9 ID1 SPINK4 GRAP2 VSIG2 AKR1C1 ST6GALNAC1 UBE2S IL9R TPST2 F2R EHD3 KDR UGT2B15 PCSK6 SMIM1 DYNLT5 MEIS3
CRYM FUT1 RAB44 SIGLEC5 PIK3CB RBPMS2 PSG9 OLFM2 DAPK2 LAMB2 PSG3 SYTL4 IGFBP4 PSG4 LIMS1 ABHD2 APOBEC3H LXN STON1 EGFL7 CCL5 CDH5 SFRP5 GMPR SEC14L5
HBA1 ATP6V0A2 LY6G6F NFATC1 MBOAT1 MAPRE2 SLC39A3 S100A16 PF4 S1PR1 CACNA2D3 CEACAM6 LRTM1 GYPC SEMA7A HDC PLIN2 SORBS1 CORO6 GALNT10 IL4 UNC13D PSRC1 SLC22A23 ANGPT1
GNG11 GCOM1 TUBA4A PAPSS1 KEL SLC27A2 ARHGEF12 ZFPM1 CFAP210 CLCNKA ECSCR ICAM4 EPDR1 GP9 HBZ VANGL2 MAGI1 LURAP1L CDKN2C CCND3 EMB FAM171A1 ITGB3 BASP1 LYL1
RGS18 AKR1C4 GPRC5C PKHD1L1 NEXN SIGLEC14 GJA5 NXF3 CTTN NFE2 LCN2 IL33R GLOD5 UGT1A6 CD226 SERPINB9 GJA4 ADRA2A SH3GL3 SULT1A4 SLC2A3 UGT2B11 RAMP1 NOSTRIN EMILIN1
CRISP3 MFSD6 ALAS2 SNURF PHLDB1 SPN FAM117A NT5C3A THBS1 UGT2B4 LIPE TUBB1 GYPA PIEZO2 PDLIM7 PDZD8 TMEM163 KCNQ4 CRYBA4 ECE1 TUBAL3 CXCL1 GUCD1 SLC40A1 AQP1
YES1 ENDOD1 ACSM3 TUSC3 ANK1 AQP3 COL18A1 GCKR IL5RA DLK1 CLEC11A LGALSL HBA2 ATP2A3 EMID1 CSF2RB SPRY1 RHD SNRPN CD33 APOBEC3D KALRN SNCG PF4V1 SHC1
XK HBG2 SCARF1 TJP2 WNT11 ADGRG1 HES1 CD84 KIFC3 ICAM2 NLK PLCB4 HIPK2 TREML2 MEX3B HGD AKR1C2 SLC37A1 CA2 ZNF683 COL24A1 CEACAM7 PDGFC BPI CH25H
PRKCB TXK NRGN NBEAL2 CPA3 PTGS1 MAX CHST2 CXCL5 SYNJ2 HRC SV2A CEACAM1 LNX1 LGALS12 FAM20B STRIP2 CCRL2 SERPINE1 NET1 SAMD14 BTK TGFBR3 TPM1 RAP1GAP
YPEL4 DOCK6 ADARB1 NTRK1 ACKR2 PLPP1 ACTN1 CNST LRRC8D PTX3 CCND1 UGT2B28 LIPC GBP5 CDR2 TEC ETS1 GPRC5B LAT SIGLEC6 BEX1 MANSC1 ITGB5 MFAP3L CD24
SH3BGRL2 HBG1 LMO4 MYLK GJB5 DMTN SOCS1 MMRN1 CR1 TRIM58 AMHR2 MICALL2 GATA2 FHL2 UROS ICAM5 PRICKLE1 AKAP12 RAB38 OSM NFIB PBK RNF144A SLC22A17 PDLIM1
STARD8 TGFB1 F2RL3 VCL SKI ACOT11 TEAD2 FLNA CD3D PALM2AKAP2 MYH10 IRX3 AREG LDOC1 BCL6B ARHGEF6 RHAG IGF2 TRPC6 AGAP1 CD82 TFR2 OSBPL6 CLCN4 IL13
DBN1 MYB CLCNKB TFRC PSG6 SACK1A ASIC4 AVPR1A ABCC3 TMBIM1 SVIP MPL SLC48A1 CASS4 DEFA5 MLLT11 EFNA1 APOBEC3G F2RL2 PLXNA4 SERPINI1 COL4A1 FUT8 CD8B MFSD2B
TMSB15A POLR2M DAG1 SELP CCDC28B MINPP1 APOBEC3F SPX PSG1 EGF CD8B2 CHML NUDT4 HBD SYP SKAP1 NT5M CTDSPL CD55 DAPK1 ABCC4 HBE1 SLFN14 RHCE CNRIP1
PDE3A CYTL1 PBX1
